microRNA set: myeloid cell differentiation (GO:0030099)
Species: Homo sapiens
Database: miEAA, GO Annotations indirect mature

microRNAs (251):
hsa-miR-6767-3p, hsa-miR-3187-5p, hsa-miR-8063, hsa-miR-365a-3p, hsa-miR-125a-3p, hsa-miR-26b-5p, hsa-miR-4690-3p, hsa-miR-7151-3p, hsa-miR-124-3p, hsa-miR-1226-3p, hsa-miR-362-5p, hsa-miR-6512-3p, hsa-miR-195-5p, hsa-miR-21-5p, hsa-miR-4726-3p, hsa-miR-4292, hsa-miR-760, hsa-miR-5571-5p, hsa-miR-6839-5p, hsa-miR-484, hsa-miR-4722-3p, hsa-miR-6764-5p, hsa-miR-939-3p, hsa-miR-1290, hsa-miR-6790-3p,
hsa-miR-3134, hsa-miR-548s, hsa-miR-3908, hsa-miR-7110-3p, hsa-miR-4422, hsa-miR-552-3p, hsa-miR-16-5p, hsa-miR-145-5p, hsa-miR-412-3p, hsa-miR-7-5p, hsa-miR-6742-3p, hsa-miR-6836-3p, hsa-miR-5189-5p, hsa-miR-4258, hsa-miR-3184-3p, hsa-miR-4772-3p, hsa-miR-508-5p, hsa-miR-580-5p, hsa-miR-98-5p, hsa-miR-6778-3p, hsa-miR-6783-3p, hsa-miR-2681-5p, hsa-miR-301b-3p, hsa-miR-6787-3p, hsa-miR-1297,
hsa-miR-3162-3p, hsa-miR-6768-5p, hsa-miR-6083, hsa-miR-129-5p, hsa-miR-203b-3p, hsa-miR-4465, hsa-miR-500b-5p, hsa-miR-375-3p, hsa-miR-4534, hsa-miR-3145-3p, hsa-miR-452-3p, hsa-miR-876-5p, hsa-miR-6860, hsa-miR-8086, hsa-miR-24-3p, hsa-miR-33a-5p, hsa-miR-4520-2-3p, hsa-miR-92b-3p, hsa-miR-5689, hsa-miR-766-3p, hsa-miR-3161, hsa-miR-6504-3p, hsa-miR-378a-5p, hsa-miR-877-3p, hsa-miR-1976,
hsa-miR-515-3p, hsa-miR-6821-3p, hsa-miR-5011-5p, hsa-miR-6829-3p, hsa-miR-6840-3p, hsa-miR-383-5p, hsa-miR-3924, hsa-miR-1251-5p, hsa-miR-3978, hsa-miR-4707-3p, hsa-miR-3159, hsa-miR-603, hsa-miR-4529-3p, hsa-miR-197-3p, hsa-miR-15a-5p, hsa-miR-607, hsa-miR-223-5p, hsa-miR-6791-3p, hsa-miR-186-3p, hsa-miR-6869-5p, hsa-miR-92a-3p, hsa-miR-4324, hsa-miR-764, hsa-miR-181a-5p, hsa-miR-128-3p,
hsa-miR-6720-5p, hsa-miR-6890-3p, hsa-miR-588, hsa-miR-4520-3p, hsa-miR-574-5p, hsa-miR-26a-5p, hsa-miR-29c-3p, hsa-miR-4740-3p, hsa-miR-4798-3p, hsa-miR-938, hsa-miR-361-5p, hsa-miR-8485, hsa-miR-3167, hsa-miR-15b-5p, hsa-miR-335-5p, hsa-miR-6817-3p, hsa-miR-487a-5p, hsa-miR-425-5p, hsa-miR-3934-5p, hsa-miR-3941, hsa-miR-4686, hsa-miR-497-5p, hsa-miR-6858-3p, hsa-miR-22-3p, hsa-miR-4329,
hsa-miR-1228-3p, hsa-miR-330-3p, hsa-miR-32-5p, hsa-miR-599, hsa-miR-612, hsa-miR-3672, hsa-miR-23b-3p, hsa-miR-6866-3p, hsa-miR-363-3p, hsa-miR-6867-5p, hsa-miR-7703, hsa-miR-6845-3p, hsa-miR-4325, hsa-miR-4284, hsa-miR-4699-3p, hsa-miR-640, hsa-miR-3155b, hsa-miR-6849-3p, hsa-miR-6864-3p, hsa-miR-7853-5p, hsa-miR-5088-3p, hsa-miR-1-3p, hsa-miR-3157-5p, hsa-miR-6736-3p, hsa-miR-5193,
hsa-miR-517-5p, hsa-miR-138-5p, hsa-miR-501-5p, hsa-miR-190a-3p, hsa-miR-188-5p, hsa-miR-590-3p, hsa-miR-4768-5p, hsa-miR-374a-5p, hsa-miR-367-3p, hsa-miR-1915-3p, hsa-miR-6809-3p, hsa-miR-136-5p, hsa-miR-6852-5p, hsa-miR-4676-5p, hsa-miR-1182, hsa-miR-105-5p, hsa-miR-4701-5p, hsa-miR-4789-3p, hsa-miR-193a-5p, hsa-miR-1285-3p, hsa-miR-3065-5p, hsa-miR-153-5p, hsa-miR-192-3p, hsa-miR-329-3p, hsa-miR-4698,
hsa-miR-6747-3p, hsa-miR-101-3p, hsa-miR-744-5p, hsa-miR-3163, hsa-miR-193b-3p, hsa-miR-196a-3p, hsa-miR-4775, hsa-miR-1343-3p, hsa-miR-6791-5p, hsa-miR-6505-5p, hsa-miR-365b-3p, hsa-miR-154-5p, hsa-miR-4635, hsa-miR-125b-5p, hsa-miR-575, hsa-miR-487b-5p, hsa-miR-1306-5p, hsa-miR-8082, hsa-miR-4680-5p, hsa-miR-5685, hsa-miR-4789-5p, hsa-miR-424-5p, hsa-miR-296-3p, hsa-miR-576-5p, hsa-miR-30b-5p,
hsa-miR-4308, hsa-miR-6754-3p, hsa-miR-320a-3p, hsa-miR-4755-3p, hsa-miR-137-3p, hsa-miR-4667-3p, hsa-miR-374b-5p, hsa-miR-3684, hsa-miR-5001-3p, hsa-miR-29b-3p, hsa-miR-3187-3p, hsa-miR-944, hsa-miR-1470, hsa-miR-18a-5p, hsa-miR-361-3p, hsa-miR-6833-3p, hsa-miR-10b-5p, hsa-miR-873-3p, hsa-miR-5700, hsa-miR-6886-3p, hsa-miR-1277-5p, hsa-miR-7158-3p, hsa-miR-6870-3p, hsa-miR-4279, hsa-miR-5580-3p,
hsa-miR-511-3p, hsa-miR-7850-5p, hsa-miR-340-5p, hsa-miR-6838-5p, hsa-miR-6873-3p, hsa-miR-3155a, hsa-miR-4469, hsa-miR-6749-3p, hsa-miR-1304-3p, hsa-miR-586, hsa-miR-4435, hsa-miR-1200, hsa-miR-203a-5p, hsa-miR-25-3p, hsa-miR-5586-3p, hsa-miR-6727-3p, hsa-miR-4287, hsa-miR-378j, hsa-miR-661, hsa-miR-29a-3p, hsa-miR-362-3p, hsa-miR-224-5p, hsa-miR-548at-5p, hsa-miR-544b, hsa-miR-4685-3p,
hsa-miR-942-5p
